# resistance to cisplatin

Organism: Schizosaccharomyces pombe
Source: PomBase single-locus phenotype annotations

An increased chemical resistance phenotype observed in the vegetative growth phase of the life cycle in which cells grow in the presence of a higher concentration of cisplatin than normal.

Genes whose perturbation gives this phenotype (11):
- bag102 (BAG family molecular chaperone regulator Bag102): bag102delta (deletion, cell growth assay) PMID:21247416
- dsk1 (SR protein-specific kinase Dsk1): dsk1delta (deletion, cell growth assay) PMID:39789818
- mug30 (ubiquitin-protein ligase E3): mug30delta (deletion, cell growth assay) PMID:21247416
- pre4 (proteasome core particle subunit beta 7): pre4delta (deletion, cell growth assay) PMID:21247416
- rpt6 (proteasome regulatory subunit Rpt6): rpt6delta (deletion, cell growth assay) PMID:21247416
- san1 (RING finger protein): san1delta (deletion, cell growth assay) PMID:21247416
- SPOM_SPAC12B10.01C (ubiquitin-protein ligase E3): hul6delta (deletion, cell growth assay) PMID:21247416
- ubi3 (ubiquitin-40S ribosomal protein S31 fusion protein): ubi3delta (deletion, cell growth assay) PMID:21247416
- ubp11 (ubiquitin hydrolase Ubp11): ubp11delta (deletion, cell growth assay) PMID:21247416
- ubr1 (N-end-recognizing protein, UBR ubiquitin-protein ligase E3 Ubr1): ubr1delta (deletion, cell growth assay) PMID:21247416
- ufd2 (ubiquitin-protein ligase E4): ufd2delta (deletion, cell growth assay) PMID:21247416

Identifier: FYPO:0000829
Synonyms: resistance to cis-DPP; resistance to cisplatin during vegetative growth; resistant to cisplatin
Parent terms: is a increased resistance to chemical during vegetative growth
